Soluble guanylate cyclase (GCS)
Therapeutic Target Database, successful target

Gene: GUCY1A1; GUCY1B1
Synonyms: GUCY1; GUCS; GUC1; GCS
Class: Phosphorus-oxygen lyase
Function: Probably plays a specific functional role in the rods and/or cones of photoreceptors. It may be the enzyme involved in the resynthesis of cGMP required for recovery of the dark state after phototransduction.

Drugs by highest clinical status
Approved: Sodium nitroprusside (modulator); Nitroglycerin (modulator); Nitric Oxide (stimulator)
Phase 2: IW-1973 (agonist); Runcaciguat; MK-5475; CTI-1601; CY6463; CY6463
Investigative: (5-(1-benzyl-1H-indazol-3-yl)furan-2-yl)methanol (activator)
